Set: PMC3207219__F1
Species: Homo sapiens
Database: Harmonizome dataset PFOCR Pathway Figure Associations 2024
Description: ROCK signaling pathway with focus on survival and regeneration (Pathway Figure Optical Character Recognition, )
Study: PMC3207219
Link: https://pfocr.wikipathways.org/figures/PMC3207219__F1.html
Set type: pathway
Association: protein-pathway associations extracted from figures in published literature
Measurement: association by literature curation

Genes (9):
- CNTF (ciliary neurotrophic factor)
- LINGO1 (leucine rich repeat and Ig domain containing 1)
- LPA (lipoprotein(a))
- MAG (myelin associated glycoprotein)
- PTEN (phosphatase and tensin homolog)
- RHEB (Ras homolog, mTORC1 binding)
- RHOA (ras homolog family member A)
- TSC1 (TSC complex subunit 1)
- TSC2 (TSC complex subunit 2)
